regulation of striated muscle contraction
Caenorhabditis elegans, Gene Ontology annotations

Any process that modulates the frequency, rate or extent of striated muscle contraction.

Identifier: GO:0006942
Parent terms: is a regulation of muscle contraction
Regulates: regulates striated muscle contraction
Child terms with annotated genes: negative regulation of striated muscle contraction (1); positive regulation of striated muscle contraction (5); regulation of cardiac muscle contraction (2)
Aspect: biological process
Evidence codes: IGI genetic interaction; IMP mutant phenotype

Genes annotated directly (2):
- egl-19 (Voltage-dependent L-type calcium channel subunit alpha): involved in, IGI with unc-89, unc-89, unc-89, unc-89 PMID:22768340
- unc-104 (Kinesin-like protein unc-104): involved in, IMP PMID:1710172

Further genes annotated to more specific terms (7):
fkb-2, fkb-8, flp-16, pbo-4, pbo-5, unc-22, unc-89
